Organism: Homo sapiens
Source: Harmonizome dataset PID Pathways
Set type: pathway
Association: protein-pathway associations from curated pathways
Measurement: association by literature curation

Genes (28):
ATP6AP2, CTHRC1, DKK1, FZD1, FZD10, FZD2, FZD4, FZD5, FZD6, FZD7, FZD8, FZD9, IGFBP4, KREMEN1, KREMEN2, LRP5, LRP6, ROR2, RSPO1, RYK, WIF1, WNT1, WNT2, WNT3, WNT3A,
WNT5A, WNT7A, WNT7B

Set: Wnt signaling network
Link: http://public.ndexbio.org/#/network/987a2b9f-6196-11e5-8ac5-06603eb7f303
